Phenotype: chemical compound accumulation: increased (1-phosphatidyl-1D-myo-inositol 3-phosphate)
Species: Saccharomyces cerevisiae S288C
Database: Saccharomyces Genome Database phenotype annotations
Parent terms: is a chemical compound accumulation: increased

Genes whose perturbation gives this phenotype (3):
- FAB1 (1-phosphatidylinositol-3-phosphate 5-kinase): conditional, classical genetics, permissive temperature (24°C) | hyperosmotic shock (0.9 M Na, increased 6-fold relative to wt PMID:9763421; null, classical genetics, hyperosmotic shock (0.9 M NaCl), 100% increase relative to wt PMID:9763421; reduction of function, classical genetics, hyperosmotic shock (0.9 M NaCl), increased 4-fold relative to wt PMID:9763421
- SAC1 (phosphatidylinositol-3-phosphatase SAC1): null, classical genetics, 2-fold increase relative to wildtype PMID:10224048
- YMR1 (phosphatidylinositol-3-phosphatase YMR1): null, classical genetics, 2-fold increase relative to wildtype PMID:10900271
